Organism: Homo sapiens
Source: ChEA3 tissue library, brain
Content: genes co-expressed with the factor in samples of this tissue

Co-expressed genes (300):
CFL1P8, RP1-85D24.2, TREML4, KRT38, RP11-373A6.1, PRODH2, RP11-959F10.4, CYLC1, MROH2B, CTC-507E2.2, RBM17P1, CUEDC2, NECTIN3, OLIG2, RP11-97F8.1, ZC3H11A, AGGF1P10, ARHGAP25, RP11-521C10.1, CCT6P4, MTND1P15, TPTE2P3, SLC66A1, TRAIP, EIF6,
RBM17P2, PTPRA, KLHL40, LLNLF-187D8.1, PRRC2B, TTC39DP, RP11-709A23.2, BSPRY, IQCH, ZNF551, TNFSF11, RP11-1023L17.1, NPR1, HPS6, LRRC8C, TSPYL6, RP11-386I23.1, RPL7P16, ZACN, CUX2, ZFP92, SPRY1, BCL7B, EEF1A1P32, MROH6,
MEF2A, RP11-762H8.2, DNAH3, RP11-616L12.4, SLC6A14, GOLGA8Q, RP4-635A23.3, SEL1L2, SLAMF8, RP11-454P7.1, NANOGNBP3, CIMIP5, MRPL33, DUX4, SMIM24, RP4-575N6.2, RPAIN, MYH16, CSMD2, BCO2, TRIOBP, LEMD3, DDX47, RPSAP45, LRRC55,
RP11-209A2.1, EMX2, QSOX1, SKINT1L, RPL7P33, AL513523.1, AL513523.2, ATP1B4, PNPLA7, TRPM8, CTRL, PRAP1, DRC2, RP13-492C18.1, MUC6, ABCD1, RP11-466F5.6, LSM14B, GOLGA6L1, LDHBP1, RP11-570J4.1, SLC9A3, AL365202.1, KRT18P50, TBX4,
ADAMTS10, ARHGEF34P, ZC3H11B, CERKL, SLC25A25, DAMA-236L13.20, UBE2Q2P1, GTF3C5, ITGB1P1, ALG11, SCG2, PACS1, CEACAM16, EPC2, RP11-228M15.1, DYDC1, RNF182, RIOX2, MANEA, FAM180B, FOXM1, SIGLEC14, MGRN1, RP11-505K9.4, NFE2,
PER1, TRAF3IP2, UBE2Z, C2CD4A, ITIH1, LIPE, SHQ1, SLC36A3, GSG1L, KCNE3, CTD-2554C21.2, DNAJC17, PITPNB, RP4-800G7.2, PLA2G7, WNT7B, ZNF599, TUBGCP6, IL12RB1, UBN2, AHSA1, SIGLEC11, POP1, RP5-864K19.6, SHE,
CROCC, PAXIP1, CD6, CIMIP6, CA1, FANCD2P2, CTB-159G17.4, BCR, AIPL1, MTND1P10, DADB-127H9.10, PATE4, BICDL1, RPS2P1, BICD1, MIER3, PKD1P6, VGLL4, LBH, RAPGEFL1, MS4A4E, LONP2, ZNF233, CYP3A4, PIK3C2A,
GAGE1, INPP5K, GRID1, RAD50, CBARP, VARS2, DENND3, CACNA1C, FBXO30, PAK2, HERC2P5, SHANK1, TRIM61, PPEF1, RP4-533D7.3, HERC2P8, ANKRD24, USP5, FLAD1, MIA2, N4BP2L1, HDAC5, TBC1D17, ECHDC2, CHD5,
GRIN1, UBE2FP1, FCHO2, CTSLP2, SPTBN4, POLR2H, LDLRAD4, HAPLN4, NIBAN3, KCNT1, STX6, ACBD4, RHBDF2, FBXO9, KRTAP10-5, ZC3H18, LMTK3, ZSCAN1, STX1A, PANX2, COLEC11, TCL1A, LPAR3, CACNA1B, ST8SIA2,
RNF144A, TSPOAP1, OSR1, ADGRB1, TSPYL2, EXOG, MAST1, RSU1P2, IL17D, YJEFN3, KRTAP5-1, ADM2, RP11-1212A22.1, EXOC7, AC091493.1, DMPK, SRRM3, PLEKHG5, RP4-791K14.2, MEN1, KIFC2, GPR173, DGKZ, MOV10L1, PLCH2,
PHLPP1, ZNF444, MT-CO2, CTB-134H23.3, SAYSD1, FGFR3, VIPR1, RAP1GAP, FAM153CP, PPFIA3, AC009299.4, CACNA1I, CTD-2021K4.1, MIOX, TAS2R50, CABP1, PHF1, FRMPD3, PCDHA13, ACAP3, UNC5A, MPP4, BRSK1, ALAD, SYT7,
PSD4, RBM8A, PLEKHM2, PLG, MGAT5B, USP11, ARGLU1, IFT172, DLGAP3, ZC3H15, MAPK8, ELFN2, CD34, STIM1, MT-ND2, KCNH3, JAKMIP3, ARAP1, PNCK, TNK2, METTL6, RP11-652G5.2, NGEF, NPIPB5, RAET1K

Transcription factor: FOXD4L3 (forkhead box D4 like 3)
